Organism: Homo sapiens
Source: Harmonizome dataset DisGeNET Gene-Disease Associations
Set type: disease
Association: gene-disease associations curated from genetic association studies
Measurement: genetic association by data aggregation from genome-wide association and other genetic association studies

Genes (47):
- ALG8 (ALG8 alpha-1,3-glucosyltransferase)
- ARX (aristaless related homeobox)
- ASXL1 (ASXL transcriptional regulator 1)
- ATN1 (atrophin 1)
- BLTP1 (bridge-like lipid transfer protein family member 1)
- BPTF (bromodomain PHD finger transcription factor)
- CCDC22 (CCC complex scaffolding subunit CCDC22)
- CCDC47 (coiled-coil domain containing 47)
- CDAN1 (codanin 1)
- CDC42 (cell division cycle 42)
- CPLX1 (complexin 1)
- DEAF1 (DEAF1 transcription factor)
- DHCR7 (7-dehydrocholesterol reductase)
- DIMT1 (DIM1 rRNA methyltransferase and ribosome maturation factor)
- EBP (EBP cholestenol delta-isomerase)
- ELANE (elastase, neutrophil expressed)
- EXT1 (exostosin glycosyltransferase 1)
- EXT2 (exostosin glycosyltransferase 2)
- EZH2 (enhancer of zeste 2 polycomb repressive complex 2 subunit)
- GDF6 (growth differentiation factor 6)
- GLI3 (GLI family zinc finger 3)
- GRIN2B (glutamate ionotropic receptor NMDA type subunit 2B)
- HNRNPK (heterogeneous nuclear ribonucleoprotein K)
- HUWE1 (HECT, UBA and WWE domain containing E3 ubiquitin protein ligase 1)
- KIF2A (kinesin family member 2A)
- MAGEL2 (MAGE family member L2)
- MORC2 (MORC family CW-type zinc finger 2)
- NEK9 (NIMA related kinase 9)
- NOTCH2 (notch receptor 2)
- OTUD6B (OTU deubiquitinase 6B)
- PCGF2 (polycomb group ring finger 2)
- PIEZO2 (piezo type mechanosensitive ion channel component 2)
- RAB11B (RAB11B, member RAS oncogene family)
- RAB3GAP2 (RAB3 GTPase activating non-catalytic protein subunit 2)
- RSPRY1 (ring finger and SPRY domain containing 1)
- SETBP1 (SET binding protein 1)
- SF3B4 (splicing factor 3b subunit 4)
- SLC6A9 (solute carrier family 6 member 9)
- SMAD4 (SMAD family member 4)
- TBCK (TBC1 domain containing kinase)
- TMEM94 (transmembrane protein 94)
- TPM2 (tropomyosin 2)
- UBE2A (ubiquitin conjugating enzyme E2 A)
- USP7 (ubiquitin specific peptidase 7)
- USP9X (ubiquitin specific peptidase 9 X-linked)
- WIPI2 (WD repeat domain, phosphoinositide interacting 2)
- ZNF292 (zinc finger protein 292)

Gene set: Overriding Toe
Link: https://www.disgenet.org/browser/0/1/0/C0920299
